microRNA set: GO0033160 positive regulation of protein import into nucleus translocation
Species: Rattus norvegicus
Database: miEAA, miRWalk GO mature

microRNAs (3):
- rno-miR-1-3p
- rno-miR-206-3p
- rno-miR-320-3p
